Organism: Mus musculus
Source: DoRothEA, low-confidence levels D and E
Confidence scale: A (highest, curated) to E (lowest, predicted from motifs or co-expression)

Confidence E, negative mode of regulation (2):
Cdh1 Pten

Confidence E, positive mode of regulation (325):
Abca3, Abhd4, Abtb2, Acin1, Acp7, Adam28, Adgrb2, Ager, Ahdc1, Aldoa, Aldoart1, Aldoart2, Ankrd24, Ano9, Antkmt, Ap4s1, Apbb1, Apbb2, Arhgap8, Arhgef10l, Arl5b, Arl5c, Arrdc2, Asphd1, Atat1,
Atcay, Atf6b, Atp6v1c2, Atp6v1g2, Azin2, Bach1, BC049715, Bckdha, Bdnf, Bhlhe40, Brd2, C1qtnf6, C2cd4c, Cacng2, Camk1d, Capns1, Carhsp1, Carm1, Casp9, Catsperg1, Catsperg2, Cbx7, Ccdc28b, Cd27, Cd4,
Cd72, Cdip1, Cdkn1c, Cep72, Cfap45, Chd5, Chd8, Cideb, Clcnka, Clcnkb, Cntrob, Creb5, Crebbp, Cst11, Cul2, Dcaf12, Ddah2, Ddr1, Dennd4c, Derl2, Dhrs3, Dlc1, Dlg4, Dlgap4, Dnah1,
Dnah2, Dnajb5, Dnm2, Dph1, Dusp16, Dvl1, E2f3, Egr3, Eif4enif1, Epha10, Epha8, Eps8l2, Erich4, Fam110a, Fbrs, Fbxo2, Fbxo42, Fer1l5, Ffar1, Fgf11, Fgf17, Fhl3, Fkbp1b, Fkbp8, Fndc5,
Foxa2, Foxg1, Fxr2, Gabbr1, Galnt14, Galnt18, Gas2l2, Gk, Glis1, Gna12, Gnl1, Golt1a, Gpld1, Gpm6b, Gpr108, Gpr146, Greb1l, Grpel1, Gsdma, Gucy2c, Hnrnph1, Hnrnpl, Hnrnpr, Hnrnpul1, Hoxa10,
Hoxa9, Hps4, Hspa1a, Hspa1b, Hspa1l, Id3, Il1rapl1, Ilrun, Insc, Ipo8, Iqsec1, Irx4, Itgad, Itgax, Josd1, Kank2, Katnbl1, Kcnc1, Kcnq1, Kctd11, Kctd15, Kif21a, Kri1, L3mbtl1, Lbh,
Lgi4, Lin28a, Lrp3, Lrrc43, Lrrc4c, Lst1, Ltbp4, Ly6g6d, Malsu1, Map4k1, Map4k3, Maz, Mc1r, Med24, Meis2, Memo1, Mia2, Micall2, Mier2, Mis12, Mis18a, Mknk2, Mllt10, Mllt3, Mmd2,
Mocos, Mog, Mosmo, Mospd2, Mpped2, Mprip, Msh5, Mst1, Myo18b, Myom3, N4bp2, Naa40, Nanog, Ndrg2, Net1, Nfic, Nfkbia, Nfkbil1, Nfx1, Nfyc, Nhlrc4, Nkx2-6, Nme4, Npepl1, Npr2,
Nr1d2, Nrg1, Numbl, Nynrin, Olfm2, Ormdl3, Ovol2, P2rx6, P3h3, Padi2, Pak6, Palm, Pax9, Pcna, Pcnx2, Pcsk2, Pcsk4, Pde4a, Pdia6, Pgap6, Phf1, Phf12, Phkg2, Pigq, Pithd1,
Pitpnm3, Plekhg5, Plxdc1, Pnpla6, Polr3k, Pou5f1, Ppargc1a, Ppp1r11, Prr3, Prss16, Ptchd1, Ptpn5, Qpct, Rab26, Rab42, Rapgef5, Rbmy, Rbp7, Rfx1, Rimklb, Rnf207, Rock1, Rpa1, Rpl3l, Rps6ka3,
Rreb1, Rsph10b, Sbk1, Selenom, Sez6l2, Shd, Sim2, Sit1, Six4, Slc16a11, Slc27a1, Slc35e2, Slc45a1, Slc9a5, Snrnp25, Snta1, Sp4, Spag17, Spata13, Ssbp4, Sstr3, Stk38, Strc, Stx1b, Sycn,
Syne4, Tacc3, Taok1, Tcea3, Tcf7, Tesk1, Tgif2, Timp4, Tmem129, Tmem178, Tmem59l, Tmem88, Tmem95, Tnnt3, Tpm2, Trappc5, Triobp, Trmt1, Tsr1, Tub, Tuba8, Tubb2b, Tubb6, Tvp23a, Ubap2,
Uhrf2, Unc5cl, Unkl, Upf1, Vgll4, Vps37a, Vwa7, Washc1, Wdr1, Whr1, Wiz, Wnk1, Xkr7, Yif1b, Yju2, Zbtb12, Zbtb22, Zbtb7a, Zeb1, Zfp276, Zfp384, Zfp65, Zfp791, Zfp961, Zmym2

Transcription factor: Sall4 (spalt like transcription factor 4)
